Organism: Homo sapiens
Source: Harmonizome dataset Pathway Commons Protein-Protein Interactions
Set type: interacting protein
Association: protein-protein associations from low-throughput or high-throughput protein-protein interaction data
Measurement: association by data aggregation

Genes (20):
- ALDH1B1 (aldehyde dehydrogenase 1 family member B1)
- ATIC (5-aminoimidazole-4-carboxamide ribonucleotide formyltransferase/IMP cyclohydrolase)
- CAPN2 (calpain 2)
- FH (fumarate hydratase)
- GMDS (GDP-mannose 4,6-dehydratase)
- HEXB (hexosaminidase subunit beta)
- MSN (moesin)
- NAE1 (NEDD8 activating enzyme E1 subunit 1)
- NSFL1C (NSFL1 cofactor)
- PAFAH1B1 (platelet activating factor acetylhydrolase 1b regulatory subunit 1)
- PAFAH1B2 (platelet activating factor acetylhydrolase 1b catalytic subunit 2)
- PAPSS1 (3'-phosphoadenosine 5'-phosphosulfate synthase 1)
- PDCD10 (programmed cell death 10)
- PDIA4 (protein disulfide isomerase family A member 4)
- PLPBP (pyridoxal phosphate binding protein)
- PPP1R2 (protein phosphatase 1 regulatory inhibitor subunit 2)
- PTMA (prothymosin alpha)
- RAP1GDS1 (Rap1 GTPase-GDP dissociation stimulator 1)
- UBC (ubiquitin C)
- UBR7 (ubiquitin protein ligase E3 component n-recognin 7)

Gene list: TATDN1
TatD DNase domain containing 1.  (NCBI Entrez Gene Database, 83940)
Link: http://www.ncbi.nlm.nih.gov/gene/83940
